Gene list: larynx cancer
Species: Homo sapiens
Database: Harmonizome dataset DISEASES Text-mining Gene-Disease Association Evidence Scores
Description: A respiratory system cancer that is located_in the larynx. (Human Disease Ontology, DOID_2596)
Set type: disease
Association: gene-disease associations from automated text-mining of biomedical literature
Measurement: association by text-mining

Genes (381):
PDPN, TP53, GGNBP2, SERPIND1, PCNA, BIRC5, CCND1, EGFR, GSTT1, GSTT4, CDKN2A, CAMSAP1, MYCT1, CDH1, GSTM1, MIS18BP1, NBL1, TFG, DHRS11, STOML2, MMP2, DCUN1D5, VEGFC, SKP2, GSTM3,
BCL2, RPL24, EIF4E, CD6, CD82, GALNT7, PROM1, CD44, CTSD, TERT, MIR93, GSTA1, ZNF706, PTEN, MIR21, FHIT, GSTA3, GSTA2, GSTA4, MKI67, ZFX, MMP9, SSNA1, FOXN3, LYVE1,
BAX, ZNF135, ASAP1, HIF1A, SLC2A1, ENG, PTGS2, TCHP, BRMS1, BRMS1L, FLT4, TAP1, LCE3D, HPGDS, OAF, RPL31, SH3GL2, ECM1, BMI1, TGM3, ZMYND11, PRR20E, PRR20C, CALML3, COPS5,
S100A2, KIF14, MMP15, PRR20A, FSCN3, STAT3, EGFL7, ILK, MIR203A, CHSY3, STK17A, PSME2, FSCN2, VEGFA, ELAVL1, MDM2, ACAN, CYP2D7, PLAU, CYP2D6, UBE2D3, CASP3, MCM7, XRCC1, LY6D,
MYC, GJB5, CD200R1, LGALS8, CHD5, CYP1A1, IFNA17, DKKL1, MTDH, VCAN, CASP9, MMP8, NUCLEOLIN, MCM2, MIR19A, CDK2, HMGB1, FSCN1, PCDH17, GSTP1, TIMP1, TSPO, MET, MMP1, ANG,
KRT13, S100A3, ITGA8, BCAR3, RHOQ, CNDP2, DCN, XRCC2, S100A11, B4GALT5, BSG, MMP14, CCL19, CHFR, MAGEA9, MAGEA9B, MTOR, ADH1B, EZR, KRT31, EIF4G1, RBP1, RPE, CDKN1B, ERBB2,
GSTM4, SERPINB3, EPHX1, MAL, IFNA21, GPR176, LVRN, ITGAV, NAT2, SERPINB4, LGALS3, TADA3, SP140, ANXA5, PAG1, EMILIN1, AHNAK, HBA1, RARB, ULBP3, YARS1, BLOC1S4, XRCC3, USP22, KRT8,
DAPK1, CD83, HBA2, CCL21, CA9, PCCA, PFDN4, MTA1, OR10R2, CCR6, CCR7, SOX2, ADAM12, GCAT, RHOB, RUNX3, MUS81, CD200, MLH1, CDKN2B, OGN, STC2, HGF, CYP2E1, KIR2DL3,
ETS1, S100A4, MFAP2, MCM4, TIMP2, HLA-A, CTCF, SOCS1, ENTPD5, S100A8, PLAGL2, PPP2R2B, S100A7, RECQL5, CD4, MT1E, CD34, FN1, CTNNA2, BAG1, CCL20, RPL22, CA1, TRAF3, TNC,
BMF, FOXM1, NDRG1, AMY1B, AMY1A, AMY1C, HDAC6, HLA-C, IRF6, PGRMC1, UBE2D2, ITGA6, ACTB, PDE8B, BCL2L1, SRY, PTK6, ITGB1, DUSP4, PLEKHG5, CD109, MMP12, HTATIP2, TFRC, CD2BP2,
TMPRSS13, PDCD4, CXCR4, FRY, CAPN10, PAK4, AKT1, DNTT, IFNA2, BNIP3, ABCG2, FOXP3, MIB1, TFPI, ACTG1, CHST3, LAMB2, TENM1, COL14A1, AURKA, SENP1, CSN1S1, MMP20, CCNG2, SERPINB1,
KRT4, CTSB, RNF34, PSMB4, CSTB, ATM, PLCG2, AQP1, PDCD5, TGFB1, COX5A, SMUG1, ZYX, HSPA4, CTNNA3, PCDH11Y, MCM3, PPFIA1, UHRF1, OXA1L, PGR, CD27, HPD, PIDD1, MMP16,
ACOT13, THBS2, DGCR8, TIE1, ETS2, ETV4, TXNL4B, KRT16, TIMP4, MMP10, CTSL, CNN1, TAGLN, CD9, ENO1, MMP7, TPBG, ACP3, CTCFL, GP5, SATB2, ITGB8, HMGA2, CCNG1, ADCY6,
PCDH11X, LST1, ING1, HTN3, KRT19, CD2, RXRA, NOS2, NME1, CFD, SERPING1, COL17A1, MLH3, CCNB1, ZFY, PXN, POLDIP3, MYBPC1, MST1, SATB1, ENO2, INPPL1, TAPBP, MGMT, BUB1,
PLK2, F8, KLK11, GSTM2, MAPK3, PPM1D, SPAM1, ARHGAP1, BST2, CCND3, IGFBP7, ADAMTS1, MUC1, A4GALT, OR6B2, HRAS, ENDOG, KLK4, NME2, BTG2, MIR10A, CCNA1, STC1, AIFM1, COL4A2,
CFL1, KRT9, ERBB3, PRKCZ, BIRC7, RERE
